Relations of Homo sapiens PTRH2 in MSigDB transcription factor motif sets, through Pathway Commons

PTRH2 has its expression controlled by E4F1; ELK1; ETS1; GABPA; GABPB1; GABPB2; GCM1; NFE2L1; SP1.